Structure: liver (part 6 of 12)
Species: Mus musculus
Database: Alliance of Genome Resources curated wild-type expression
Identifier: EMAPA:16846
Parent terms: is a organ; part of liver and biliary system
Child terms with annotated genes: hepatic duct intrahepatic part (1); liver parenchyma (84); liver lobe (445); liver vasculature (43); biliary ductule (1)
Aspect: anatomical structure

Genes expressed here, continued:
- Hsf2: (TS28, northern) PMID:12748967; (TS28, RT-PCR) PMID:21690297; 1 more
- Hsf4: (TS28, RT-PCR) PMID:15537664
- Hsp90aa1: (TS21, immunohistochemistry) PMID:12136260; (TS19, immunohistochemistry) PMID:12136260; 1 more
- Hsp90ab1: (TS28, northern) PMID:10654595; (TS19, RNA in situ) PMID:20059953; 1 more
- Hsp90b1: (TS22, western) PMID:20520781; (TS21, immunohistochemistry) PMID:9363855; 4 more
- Hspa13: (TS28, RT-PCR) PMID:12466854
- Hspa4l: (TS21, RT-PCR) PMID:17431699; (TS28, RT-PCR); 1 more
- Hspa5: (TS22, western) PMID:20520781; (TS28, northern) PMID:15459690; 5 more
- Hspa8: (TS19, western) PMID:9431456; (TS22, immunohistochemistry) PMID:9431456; 8 more
- Hspa9: (TS28, RT-PCR) PMID:7577442
- Hspb1: (TS28, RT-PCR)
- Hspb7 (heat shock protein family B (small) member 7): (TS22, RNA in situ) PMID:14681479
- Hspb8: (TS25, northern) PMID:11133685; (TS22, RNA in situ) PMID:14681479; 2 more
- Hspg2: (TS28, immunohistochemistry) PMID:9337134; (TS28, RT-PCR) PMID:9337134; 3 more
- Hsph1: (TS22, immunohistochemistry) PMID:9431456; (TS28, RT-PCR); 2 more
- Htr2b: (TS28, RT-PCR)
- Htr5a: (TS19, immunohistochemistry) PMID:28031476
- Htr7: (TS28, RT-PCR)
- Htra1: (TS26, immunohistochemistry) PMID:15557215; (TS27, immunohistochemistry) PMID:15557215
- Htra2: (TS28, knock-in reporter) PMID:24194600
- Htt: (TS22, northern) PMID:8528205; (TS26, northern) PMID:8528205; 2 more
- Hunk: (TS28, RT-PCR) PMID:12466854; (TS22, RNA in situ) PMID:12466854
- Hus1: (TS28, northern) PMID:10395797
- Hyal1: (TS28, RT-PCR) PMID:18772348
- Hyal2: (TS25, RT-PCR) PMID:21084671; (TS22, RT-PCR) PMID:21084671; 6 more
- Hyal3: (TS28, RT-PCR) PMID:18772348
- Hymai: (TS21, RNA in situ) PMID:11448939
- Iars1: (TS22, RNA in situ) PMID:14681479
- Iars2: (TS22, RNA in situ) PMID:14681479
- Ica1: (TS27, RT-PCR) PMID:32531799; (TS28, western) PMID:32531799; 9 more
- Icam4: (TS22, RT-PCR) PMID:28358362
- Ice2: (TS28, northern) PMID:11297529
- Icosl: (TS23, northern) PMID:11390480; (TS22, northern) PMID:10657606; 2 more
- Id1: (TS22, northern) PMID:1426618; (TS20, RT-PCR) PMID:8139914; 11 more
- Id2: (TS20, RT-PCR) PMID:8139914; (TS21, RT-PCR) PMID:8139914; 2 more
- Id3: (TS28, northern) PMID:2000388; (TS20, RT-PCR) PMID:8139914; 7 more
- Id4: (TS24, RT-PCR) PMID:8139914; (TS20, RT-PCR) PMID:8139914; 5 more
- Ide: (TS22, RNA in situ) PMID:14681479; (TS23, RNA in situ) PMID:21267068
- Idh1: (TS28, RT-PCR) PMID:25218477; (TS25, RT-PCR) PMID:27215380; 3 more
- Idh2: (TS28, RT-PCR); (TS28, western) PMID:25218477; 3 more
- Idh3a: (TS22, RNA in situ) PMID:17626619; (TS22, RNA in situ) PMID:14681479; 1 more
- Idh3b: (TS22, RNA in situ) PMID:14681479; (TS22, RNA in situ) PMID:17626619; 1 more
- Idh3g: (TS25, RT-PCR) PMID:27215380; (TS22, RNA in situ) PMID:14681479; 1 more
- Idi1: (TS22, RNA in situ) PMID:14681479
- Ier5l (immediate early response 5-like): (TS23, RNA in situ) PMID:21267068
- Ifi30: (TS23, RNA in situ) PMID:21267068
- Ifi47: (TS22, RNA in situ) PMID:14681479
- Ifit1: (TS22, RNA in situ) PMID:14681479
- Ifit2: (TS25, RT-PCR) PMID:23132945
- Ifit3: (TS25, RT-PCR) PMID:23132945
- Ifitm1: (TS28, RT-PCR) PMID:18505827
- Ifitm2: (TS28, RT-PCR) PMID:18505827; (TS20, RT-PCR) PMID:20376577
- Ifitm3: (TS28, RT-PCR) PMID:18505827
- Ifitm5: (TS28, RT-PCR) PMID:18505827
- Ifitm6: (TS28, RT-PCR) PMID:18505827
- Ifitm7: (TS23, RNA in situ) PMID:21267068
- Ifnar1 (interferon (alpha and beta) receptor 1): (TS24, northern) PMID:12584606; (TS28, RT-PCR) PMID:12466854; 5 more
- Ifnar2 (interferon (alpha and beta) receptor 2): (TS22, northern) PMID:11154225; (TS28, northern) PMID:11154225; 5 more
- Ifnb1: (TS25, RT-PCR) PMID:23132945; (TS22, RT-PCR) PMID:15568025
- Ifng: (TS28, knock-in reporter) PMID:24194600; (TS22, RT-PCR) PMID:15568025; 7 more
- Ifngr1: (TS24, RNA in situ) PMID:8182339
- Ifngr2: (TS28, RT-PCR) PMID:12466854; (TS22, RNA in situ) PMID:14681479; 1 more
- Ifrd1: (TS25, RNA in situ) PMID:9722946
- Ifrd2: (TS25, RNA in situ) PMID:9722946; (TS28, RT-PCR) PMID:18772348; 1 more
- Ift140: (TS28, RT-PCR) PMID:31238004
- Ift38: (TS28, RT-PCR) PMID:23351563
- Ift46: (TS28, northern) PMID:17720815; (TS28, RT-PCR) PMID:25722189
- Ift88: (TS28, northern) PMID:8608416; (TS28, northern) PMID:8191288; 4 more
- Igdcc3: (TS28, northern) PMID:11486040
- Igdcc4: (TS21, RT-PCR) PMID:22497843; (TS21, RT-PCR) PMID:29624127; 30 more
- Igf1: (TS28, northern) PMID:12163409; (TS28, northern) PMID:17983586; 19 more
- Igf2: (TS24, RNA in situ) PMID:9096101; (TS25, northern) PMID:15143173; 40 more
- Igf2bp1: (TS22, knock-in reporter) PMID:15121863; (TS25, immunohistochemistry) PMID:15121863; 2 more
- Igf2bp2: (TS28, western) PMID:25863250; (TS28, western) PMID:21576258; 4 more
- Igf2bp3: (TS24, RNA in situ) PMID:15226823
- Igf2os: (TS26, northern) PMID:8398118
- Igf2r: (TS27, RT-PCR) PMID:7894489; (TS21, knock-in reporter) PMID:9076684; 5 more
- Igfbp1: (TS28, RT-PCR) PMID:10888943; (TS28, RT-PCR) PMID:12163409; 7 more
- Igfbp2 (insulin-like growth factor binding protein 2): (TS26, northern) PMID:7529732; (TS28, northern) PMID:7529732; 2 more
- Igfbp3: (TS27, RT-PCR) PMID:16002520; (TS27, northern) PMID:7529732; 4 more
- Igfbp4 (insulin-like growth factor binding protein 4): (TS26, northern) PMID:7529732; (TS28, northern) PMID:7529732; 2 more
- Igfbp5: (TS28, RT-PCR) PMID:10888943
- Igfbp6: (TS28, northern) PMID:7529732
- Igfbp7: (TS28, RT-PCR)
- Igh-8: (TS28, RT-PCR)
- Igh-J: (TS22, RT-PCR) PMID:7675042
- Igh-V7183: (TS28, RT-PCR); (TS22, RT-PCR) PMID:7675042
- Ighm: (TS26, northern) PMID:11902337; (TS25, northern) PMID:11902337
- Ighmbp2: (TS23, western) PMID:15269181
- Igk-J: (TS28, northern) PMID:9032278
- Igkc: (TS28, RT-PCR); (TS28, northern) PMID:9032278
- Igll1: (TS21, RT-PCR) PMID:8625987; (TS21, RT-PCR) PMID:9058795; 9 more
- Igsf1: (TS23, RNA in situ) PMID:21267068
- Igsf21: (TS28, western) PMID:28864826
- Igsf5: (TS28, RT-PCR) PMID:12466854
- Igtp (interferon gamma induced GTPase): (TS22, RNA in situ) PMID:14681479
- Ihh: (TS28, RT-PCR) PMID:19559697; (TS20, RT-PCR) PMID:19559697; 6 more
- Ikzf1: (TS23, RNA in situ) PMID:21267068; (TS24, RT-PCR) PMID:9133423; 9 more
- Ikzf2: (TS18, RNA in situ) PMID:9560339; (TS21, RNA in situ) PMID:9560339
- Ikzf3: (TS25, RT-PCR) PMID:16971476
- Ikzf5: (TS28, knock-in reporter) PMID:24194600; (TS20, knock-in reporter) PMID:24194600
- Il10: (TS20, RT-PCR) PMID:20974136
- Il10rb: (TS28, RT-PCR) PMID:12466854; (TS24, northern) PMID:12584606; 6 more
- Il11: (TS22, RT-PCR) PMID:21664343; (TS20, RT-PCR) PMID:21664343
- Il11ra1: (TS28, northern) PMID:8662802; (TS28, RT-PCR) PMID:8973540; 1 more
- Il11ra2: (TS28, northern) PMID:8662802; (TS20, RNA in situ) PMID:7813775; 1 more
- Il13: (TS23, RT-PCR) PMID:9619371; (TS21, RT-PCR) PMID:9619371; 5 more
- Il13ra1: (TS22, RT-PCR) PMID:11003391
- Il13ra2: (TS28, northern) PMID:9725226; (TS28, RT-PCR) PMID:9725226; 1 more
- Il15: (TS25, RT-PCR) PMID:9619371; (TS26, RT-PCR) PMID:9619371; 4 more
- Il18bp: (TS23, RNA in situ) PMID:21267068
- Il1a: (TS24, RT-PCR) PMID:1649220; (TS25, RT-PCR) PMID:1649220; 10 more
- Il1b: (TS26, RT-PCR) PMID:1649220; (TS25, RT-PCR) PMID:1649220; 12 more
- Il1r1: (TS19, RT-PCR) PMID:18805969; (TS20, RT-PCR) PMID:18805969
- Il1r2: (TS20, RT-PCR) PMID:18805969; (TS19, RT-PCR) PMID:18805969
- Il1rap: (TS19, RT-PCR) PMID:18805969; (TS20, RT-PCR) PMID:18805969
- Il1rl1: (TS26, RT-PCR) PMID:7883081; (TS24, RNase protection) PMID:8131748; 5 more
- Il2: (TS21, RT-PCR) PMID:9619371; (TS23, immunohistochemistry) PMID:8547641
- Il21: (TS22, RT-PCR) PMID:28358362
- Il2rb: (TS22, RT-PCR) PMID:1649220; (TS25, RT-PCR) PMID:1649220; 3 more
- Il2rg: (TS28, RT-PCR); (TS21, RT-PCR) PMID:7621883; 2 more
- Il3 (interleukin 3): (TS21, RT-PCR) PMID:8138038; (TS20, RT-PCR) PMID:8138038; 4 more
- Il33: (TS25, immunohistochemistry) PMID:24076135; (TS21, immunohistochemistry) PMID:24076135; 3 more
- Il34: (TS28, RT-PCR) PMID:20504948
- Il4: (TS21, RT-PCR) PMID:9619371; (TS25, RT-PCR) PMID:25263125
- Il4ra: (TS23, RT-PCR) PMID:7621883; (TS25, RT-PCR) PMID:7621883; 1 more
- Il6: (TS28, RT-PCR) PMID:35159350; (TS28, RT-PCR) PMID:8138038; 16 more
- Il6ra: (TS23, RT-PCR) PMID:7621883; (TS25, RT-PCR) PMID:7621883; 3 more
- Il6st: (TS24, RNase protection) PMID:15073037; (TS28, knock-in reporter) PMID:24194600; 4 more
- Il7: (TS21, RT-PCR) PMID:9619371; (TS21, RT-PCR) PMID:12874218; 9 more
- Il9: (TS24, RT-PCR) PMID:9619371; (TS26, RT-PCR) PMID:9619371; 5 more
- Ilk: (TS28, knock-in reporter) PMID:24194600; (TS28, RT-PCR)
- Immt: (TS23, RNA in situ) PMID:21267068
- Impa1: (TS22, RNA in situ) PMID:14681479; (TS28, western) PMID:23205734
- Impa2: (TS28, western) PMID:23205734; (TS22, RNA in situ) PMID:14681479
- Impact: (TS26, RT-PCR) PMID:32324833; (TS22, RT-PCR) PMID:20168089; 1 more
- Impdh2: (TS22, RNA in situ) PMID:14681479
- Inafm2: (TS25, RNA in situ) PMID:41650465; (TS21, RNA in situ) PMID:41650465; 2 more
- Inf2: (TS28, RT-PCR) PMID:26272686; (TS28, knock-in reporter) PMID:24194600
- Ing1: (TS28, northern) PMID:10542254
- Ing2: (TS19, RNA in situ) PMID:20059953; (TS17, RNA in situ) PMID:20059953
- Inhba: (TS28, RNase protection) PMID:8838799
- Inhbb: (TS28, RNase protection) PMID:8838799
- Inhbc: (TS28, RNase protection) PMID:8838799; (TS28, RNase protection) PMID:10913194; 9 more
- Inhbe (inhibin beta-E): (TS26, RNase protection) PMID:10913194; (TS27, RNase protection) PMID:10913194; 2 more
- Inmt: (TS22, RNA in situ) PMID:14681479
- Ino80: (TS28, northern) PMID:26975355
- Inpp5a: (TS28, RT-PCR) PMID:26051944
- Inpp5b: (TS28, northern) PMID:9593760; (TS22, RNA in situ) PMID:14681479
- Inpp5d: (TS22, RNase protection) PMID:11567986
- Inpp5e: (TS28, knock-in reporter) PMID:24194600
- Inpp5f: (TS28, northern) PMID:15964807
- Inppl1: (TS23, RNA in situ) PMID:10610720; (TS23, RT-PCR) PMID:10610720; 1 more
- Ins1: (TS25, RT-PCR) PMID:12702762
- Ins2: (TS25, RT-PCR) PMID:12702762
- Insl5: (TS28, RT-PCR) PMID:27069866
- Insl6: (TS28, RT-PCR) PMID:19520787
- Insm2: (TS28, northern) PMID:21343251
- Insr: (TS26, RT-PCR) PMID:20032056; (TS23, RT-PCR) PMID:20032056; 2 more
- Ints12: (TS28, knock-in reporter) PMID:24194600
- Ints15: (TS23, RNA in situ) PMID:21267068
- Intu: (TS28, western) PMID:20067783
- Invs: (TS28, northern) PMID:9744276; (TS28, northern) PMID:9771707; 2 more
- Ip6k1: (TS22, RNA in situ) PMID:14681479
- Ipo8: (TS28, knock-in reporter) PMID:24194600
- Ipp: (TS28, knock-in reporter) PMID:24194600
- Iqgap1: (TS28, RT-PCR) PMID:30733279; (TS28, western) PMID:30733279
- Iqgap2: (TS28, northern) PMID:15457341; (TS21, RNA in situ) PMID:15457341
- Irag2: (TS23, RNA in situ) PMID:21267068
- Irak1: (TS28, northern) PMID:8663605
- Irak1bp1 (interleukin-1 receptor-associated kinase 1 binding protein 1): (TS28, northern) PMID:11096118
- Irak4: (TS19, RT-PCR) PMID:18805969; (TS20, RT-PCR) PMID:18805969
- Ireb2: (TS28, RT-PCR) PMID:23135277
- Irf2bp2: (TS25, immunohistochemistry) PMID:20702774
- Irf4: (TS22, immunohistochemistry) PMID:26300447; (TS20, western) PMID:26300447; 2 more
- Irf6 (interferon regulatory factor 6): (TS28, RT-PCR) PMID:21574244
- Irf7: (TS25, RT-PCR) PMID:23132945; (TS28, RT-PCR) PMID:30733279
- Irf9: (TS28, RT-PCR)
- Irgm1: (TS28, RT-PCR)
- Irs1: (TS28, northern) PMID:9508089; (TS28, RT-PCR)
- Irs3: (TS28, northern) PMID:9348224
- Irs4: (TS19, RT-PCR) PMID:19164599; (TS22, RT-PCR) PMID:19164599; 2 more
- Irx1: (TS28, knock-in reporter) PMID:24194600
- Isca1 (iron-sulfur cluster assembly 1): (TS28, knock-in reporter) PMID:24194600
- Isl1: (TS17, immunohistochemistry) PMID:18577233
- Ism1 (isthmin 1, angiogenesis inhibitor): (TS28, RT-PCR) PMID:24675886
- Isx: (TS25, RT-PCR) PMID:16971476
- Itga10: (TS28, RT-PCR) PMID:11731273
- Itga2: (TS22, RT-PCR) PMID:11438667; (TS21, immunohistochemistry) PMID:7521231; 1 more
- Itga2b: (TS20, western) PMID:36441774; (TS19, immunohistochemistry) PMID:30573502; 11 more
- Itga3: (TS22, RNA in situ) PMID:14681479
- Itga4: (TS22, RNA in situ) PMID:14681479; (TS20, RNA in situ) PMID:8522070; 16 more
- Itga5: (TS24, northern) PMID:8821033; (TS22, northern) PMID:8821033; 2 more
- Itga6: (TS28, RT-PCR)
- Itga7: (TS21, RNA in situ) PMID:9019241; (TS28, RT-PCR); 1 more
- Itga9: (TS28, western) PMID:8601035; (TS28, immunohistochemistry) PMID:8601035
- Itgam: (TS22, RT-PCR) PMID:11438667; (TS20, RT-PCR) PMID:15914564
- Itgav: (TS22, RT-PCR) PMID:11438667
- Itgb1: (TS22, western) PMID:11438667; (TS20, RNA in situ) PMID:8821033; 4 more
- Itgb2: (TS23, RT-PCR) PMID:8777716; (TS22, RNA in situ) PMID:14681479; 3 more
- Itgb3: (TS21, immunohistochemistry) PMID:41650465; (TS23, RNA in situ) PMID:21267068; 5 more
- Itgb4: (TS28, RT-PCR)
- Itgb5: (TS28, northern) PMID:11936189; (TS28, RT-PCR); 2 more
- Itih1: (TS28, RT-PCR) PMID:26964679; (TS27, northern) PMID:7504460; 3 more
- Itih2: (TS28, northern) PMID:7504460; (TS27, northern) PMID:7504460; 4 more
- Itih3: (TS23, northern) PMID:7504460; (TS28, RT-PCR) PMID:26964679; 3 more
- Itih4: (TS28, northern) PMID:9602042; (TS19, RT-PCR) PMID:9602042; 6 more
- Itih5: (TS21, RT-PCR) PMID:23539898; (TS27, RT-PCR) PMID:23539898; 6 more
- Itln1: (TS28, RT-PCR) PMID:15222482; (TS28, immunohistochemistry) PMID:15222482
- Itm2a (integral membrane protein 2A): (TS28, immunohistochemistry) PMID:25079563
- Itpa: (TS22, RNA in situ) PMID:14681479
- Itpkb: (TS23, RNA in situ) PMID:21267068; (TS22, RNA in situ) PMID:14681479
- Itpr1: (TS28, RT-PCR) PMID:11860456
- Itpr2 (inositol 1,4,5-triphosphate receptor 2): (TS28, RT-PCR) PMID:11860456
- Itpr3 (inositol 1,4,5-triphosphate receptor 3): (TS28, RT-PCR) PMID:11860456
- Itsn1: (TS28, RT-PCR) PMID:12466854
- Itsn2: (TS28, northern) PMID:12799088
- Ivd (isovaleryl coenzyme A dehydrogenase): (TS28, RT-PCR) PMID:30733279; (TS22, RNA in situ) PMID:14681479
- Iws1: (TS28, immunohistochemistry) PMID:30208029; (TS28, RT-PCR) PMID:30208029
- Izumo1r: (TS28, RT-PCR) PMID:11111049
- Jade1: (TS23, knock-in reporter) PMID:14612400
- Jade3: (TS22, RNA in situ) PMID:14681479
- Jag1: (TS19, RT-PCR) PMID:12244553; (TS28, northern) PMID:10551863; 21 more
- Jag2: (TS20, RT-PCR) PMID:14702043
- Jak1 (Janus kinase 1): (TS28, RT-PCR)
- Jak2 (Janus kinase 2): (TS28, RT-PCR)
- Jak3: (TS28, RT-PCR)
- Jam2: (TS28, RT-PCR) PMID:12466854; (TS28, RT-PCR) PMID:16914739; 1 more
- Jarid2: (TS21, immunohistochemistry) PMID:10913339; (TS21, knock-in reporter) PMID:9376320; 1 more
- Jdp2: (TS28, northern) PMID:11231009
- Jmjd6: (TS24, RNA in situ) PMID:14645847; (TS28, RT-PCR) PMID:18564434
- Jph1: (TS28, northern) PMID:10949023
- Jph2: (TS28, northern) PMID:10949023
- Jpt1: (TS25, northern) PMID:9271675; (TS21, northern) PMID:9271675; 1 more
- Jtb: (TS21, RNA in situ) PMID:41155247; (TS20, RNA in situ) PMID:41155247
- Jun: (TS22, RT-PCR) PMID:11438667; (TS28, RT-PCR); 3 more
- Junb (jun B proto-oncogene, AP-1 transcription factor subunit): (TS28, knock-in reporter) PMID:24194600; (TS22, RT-PCR) PMID:28358362
- Jund: (TS28, RT-PCR)
- Jup: (TS28, western) PMID:8821035; (TS28, immunohistochemistry) PMID:8821035; 2 more
- Kank3: (TS28, RT-PCR) PMID:15112104
- Kars1: (TS22, RNA in situ) PMID:14681479
- Kat2a: (TS28, northern) PMID:9742083
- Kat2b: (TS22, RT-PCR) PMID:19737349; (TS20, RT-PCR) PMID:19737349; 5 more
- Kat5: (TS28, knock-in reporter) PMID:24194600; (TS28, northern) PMID:17517537; 1 more
- Kat6a: (TS20, RT-PCR) PMID:16702405
- Kat6b: (TS28, northern) PMID:10821753
- Kat8: (TS28, northern) PMID:17517537
- Katna1: (TS28, RT-PCR) PMID:30448058
- Katnal1: (TS28, RT-PCR) PMID:30448058; (TS28, RT-PCR) PMID:22654668
- Kcmf1: (TS28, northern) PMID:12810064; (TS28, RT-PCR) PMID:18603407
- Kcna1: (TS28, knock-in reporter) PMID:24194600
- Kcnb2 (potassium voltage gated channel, Shab-related subfamily, member 2): (TS28, RT-PCR) PMID:18603407
- Kcnc1: (TS28, RT-PCR) PMID:18603407
- Kcne1: (TS28, northern) PMID:7943198
- Kcnh1: (TS28, RT-PCR)
- Kcnip2: (TS28, RT-PCR) PMID:16112838
- Kcnip3: (TS28, RT-PCR) PMID:16112838
- Kcnj2 (potassium inwardly-rectifying channel, subfamily J, member 2): (TS21, RNA in situ) PMID:37968388
- Kcnj4: (TS28, RT-PCR)
- Kcnk1 (potassium channel, subfamily K, member 1): (TS28, RT-PCR) PMID:9559671
- Kcnma1: (TS28, RT-PCR); (TS28, RT-PCR) PMID:16081418
- Kcnn4: (TS22, RNA in situ) PMID:14681479
- Kcnq1 (potassium voltage-gated channel, subfamily Q, member 1): (TS23, RT-PCR) PMID:9618174; (TS27, RT-PCR) PMID:9799609; 4 more
- Kcnq1ot1: (TS27, RT-PCR) PMID:23028363; (TS24, RT-PCR) PMID:23028363
- Kcnq4: (TS28, RT-PCR) PMID:16207888
- Kctd12: (TS28, northern) PMID:15357420
- Kctd15: (TS28, knock-in reporter) PMID:24194600
- Kdg4: (TS28, RT-PCR) PMID:32987154
- Kdm1a: (TS28, northern) PMID:17392792
- Kdm1b: (TS22, RNA in situ) PMID:14681479
- Kdm3a: (TS17, western) PMID:40468068
- Kdm5b: (TS28, RT-PCR) PMID:17302988
- Kdm5c: (TS28, northern) PMID:12023983; (TS27, RT-PCR) PMID:12023983; 2 more
- Kdm5d: (TS28, northern) PMID:12023983; (TS27, RT-PCR) PMID:12023983; 1 more
- Kdm6a: (TS27, RT-PCR) PMID:12023983; (TS21, RT-PCR) PMID:9499428
- Kdm6b: (TS24, RNA in situ) PMID:23103168
- Kdr: (TS28, RT-PCR) PMID:29925004; (TS20, northern) PMID:8034026; 16 more
- Keg1 (kidney expressed gene 1): (TS28, knock-in reporter) PMID:24194600
- Khdc1a: (TS28, RT-PCR) PMID:20668163; (TS28, western) PMID:20668163
- Khdc3: (TS28, northern) PMID:12787504
- Khdrbs1: (TS19, RNA in situ) PMID:24146773; (TS19, RNA in situ) PMID:20059953; 2 more
- Khk: (TS27, RT-PCR) PMID:19865483; (TS19, RT-PCR) PMID:19865483; 4 more
- Kidins220: (TS28, RT-PCR) PMID:26083449
- Kif11: (TS22, RNA in situ) PMID:14681479
- Kif15: (TS22, RNA in situ) PMID:14681479
- Kif1b: (TS28, knock-in reporter) PMID:24194600; (TS28, northern) PMID:10571041
- Kif21a: (TS28, knock-in reporter) PMID:24194600
- Kif23: (TS28, RT-PCR) PMID:30733279
- Kif27: (TS28, northern) PMID:16459297
- Kif2c: (TS20, knock-in reporter) PMID:24194600; (TS23, RNA in situ) PMID:21267068; 1 more
- Kif3a: (TS28, northern) PMID:7559760
- Kif3b: (TS21, RNA in situ) PMID:11331403; (TS28, western) PMID:7559760; 2 more
- Kif4: (TS22, RNA in situ) PMID:14681479
- Kif5b: (TS23, RNA in situ) PMID:21267068; (TS22, RNA in situ) PMID:14681479
- Kifbp: (TS28, western) PMID:29192291
- Kifc1: (TS28, RT-PCR) PMID:15112104; (TS28, RT-PCR) PMID:10775188; 1 more
- Kifc3: (TS28, knock-in reporter) PMID:24194600
- Kifc5b: (TS28, RT-PCR) PMID:10775188; (TS22, RNA in situ) PMID:14681479
- Kin: (TS19, RNA in situ) PMID:20059953
- Kit: (TS23, RNA in situ) PMID:21267068; (TS22, immunohistochemistry) PMID:39954256; 34 more
- Kitl (kit ligand): (TS27, western) PMID:19865483; (TS21, RT-PCR) PMID:9619371; 30 more
- Klb: (TS17, RNA in situ) PMID:11044614; (TS28, northern) PMID:11044614; 3 more
- Klf1: (TS23, RT-PCR) PMID:18800919; (TS25, RT-PCR) PMID:22260730; 19 more
- Klf10: (TS27, RT-PCR) PMID:20201061; (TS28, RT-PCR) PMID:20201061; 2 more
- Klf11: (TS27, RT-PCR) PMID:20201061; (TS20, RT-PCR) PMID:20201061; 2 more
- Klf13: (TS28, northern) PMID:10642511; (TS22, immunohistochemistry) PMID:17053787; 1 more
- Klf15: (TS24, RNA in situ) PMID:15953540; (TS26, RNA in situ) PMID:15953540; 2 more
- Klf16: (TS22, RNA in situ) PMID:11744383; (TS20, RNA in situ) PMID:11744383; 1 more
- Klf2: (TS24, RT-PCR) PMID:26517044; (TS24, RT-PCR) PMID:29898395; 1 more
- Klf3: (TS28, RT-PCR)
- Klf4: (TS21, RNase protection) PMID:10330488; (TS22, RNase protection) PMID:10330488; 1 more
- Klf6: (TS28, western) PMID:30733279; (TS27, RT-PCR) PMID:19865483; 5 more
- Klf8: (TS22, western) PMID:18687676; (TS22, RT-PCR) PMID:18687676
- Klf9: (TS28, knock-in reporter) PMID:24194600
- Klhdc7a: (TS28, knock-in reporter) PMID:24194600
- Klk1b4: (TS28, RT-PCR)
- Klkb1: (TS28, RT-PCR) PMID:30733279
- Klrc1: (TS27, RT-PCR) PMID:21084671; (TS22, RT-PCR) PMID:21084671; 5 more
- Kmt2a: (TS22, immunohistochemistry) PMID:27396339; (TS20, RT-PCR) PMID:27396339; 2 more
- Kmt2b: (TS22, RNA in situ) PMID:14681479
- Kmt5b: (TS24, RNA in situ) PMID:36897941; (TS22, RNA in situ) PMID:36897941; 5 more
- Kmt5c: (TS22, RNA in situ) PMID:14681479; (TS28, northern) PMID:18676810
- Kncn (kinocilin): (TS28, northern) PMID:15855039; (TS27, RT-PCR) PMID:15855039
- Kpna1: (TS28, RT-PCR) PMID:12034493; (TS28, RT-PCR); 3 more
- Kpna2: (TS22, RNA in situ) PMID:14681479; (TS28, RT-PCR) PMID:21479251; 1 more
- Kpna3: (TS28, RT-PCR) PMID:21479251
- Kpna4: (TS28, RT-PCR) PMID:21479251; (TS22, RNA in situ) PMID:14681479
- Kpna6: (TS28, western) PMID:21479251; (TS28, RT-PCR) PMID:21479251
- Kpna7: (TS28, RT-PCR) PMID:21479251
- Kpnb1: (TS24, RNA in situ) PMID:15226823
- Kras: (TS26, RT-PCR) PMID:9362444; (TS23, RT-PCR) PMID:9362444; 11 more
- Kremen1: (TS28, northern) PMID:11267660; (TS28, RT-PCR) PMID:12421700
- Kremen2: (TS28, RT-PCR) PMID:12421700
- Krit1: (TS28, RNA in situ) PMID:12204286; (TS22, RNA in situ) PMID:16455310; 2 more
- Krt18 (keratin 18): (TS28, RT-PCR) PMID:19737349; (TS28, RT-PCR) PMID:19562671; 18 more
- Krt19: (TS28, immunohistochemistry) PMID:19185580; (TS28, immunohistochemistry) PMID:30733279; 15 more
- Krt42: (TS28, northern) PMID:12787504
- Krt8: (TS21, immunohistochemistry) PMID:28219950; (TS28, RT-PCR) PMID:18478268; 5 more
- Krtap11-1: (TS22, RNA in situ) PMID:12466854
- Kyat1: (TS23, RNA in situ) PMID:21267068; (TS22, RNA in situ) PMID:14681479
- L2hgdh: (TS22, RNA in situ) PMID:14681479
- L3mbtl2: (TS28, northern) PMID:22770845; (TS28, northern) PMID:14597177
- Lactb (lactamase, beta): (TS28, RT-PCR) PMID:32987154
- Lama1 (laminin, alpha 1): (TS20, RT-PCR) PMID:23041440; (TS22, immunohistochemistry) PMID:15536133; 1 more
- Lama2 (laminin, alpha 2): (TS27, RNase protection) PMID:7795883
- Lamb1: (TS28, immunohistochemistry) PMID:7898049; (TS20, RT-PCR) PMID:23041440; 3 more
- Lamb2: (TS20, RT-PCR) PMID:23041440; (TS22, RT-PCR) PMID:23041440
- Lamb3: (TS20, RT-PCR) PMID:23041440; (TS22, RT-PCR) PMID:23041440; 1 more
- Lamc1: (TS20, RT-PCR) PMID:23041440; (TS20, RNA in situ) PMID:8359228; 1 more
- Lamc2 (laminin, gamma 2): (TS28, RT-PCR) PMID:10805082
- Lamp5: (TS23, RNA in situ) PMID:21267068
- Lamtor1: (TS28, knock-in reporter) PMID:24194600; (TS28, northern) PMID:19177150
- Lap3: (TS22, RNA in situ) PMID:14681479
- Laptm4a: (TS28, RT-PCR)
- Laptm4b: (TS24, RNA in situ) PMID:15226823
- Laptm5: (TS28, RT-PCR); (TS18, northern) PMID:8661146
- Larp7: (TS28, RT-PCR) PMID:8842733
- Lars1: (TS22, RNA in situ) PMID:14681479
- Lasp1: (TS28, northern) PMID:9511759
- Lat: (TS23, RNA in situ) PMID:21267068
- Lat2: (TS28, RT-PCR) PMID:11003705
- Lats2 (large tumor suppressor 2): (TS28, knock-in reporter); (TS28, RT-PCR)
- Lbh: (TS28, northern) PMID:11336496
- Lbr: (TS28, northern) PMID:18621876
- Lcat: (TS22, RT-PCR) PMID:25602705; (TS28, RT-PCR) PMID:15939374; 3 more
- Lck: (TS24, RT-PCR) PMID:22496360
- Lclat1: (TS28, RT-PCR) PMID:17675553; (TS24, RT-PCR) PMID:17675553
- Lcn2: (TS27, northern) PMID:7504460; (TS22, RT-PCR) PMID:28358362; 4 more
- Ldb1: (TS24, RNA in situ) PMID:15226823; (TS28, northern) PMID:8918878; 1 more
- Ldb3: (TS22, RNA in situ) PMID:14681479
- Ldha: (TS22, RNA in situ) PMID:14681479
- Ldhc: (TS22, RNA in situ) PMID:14681479
- Ldlr: (TS28, northern) PMID:7595098; (TS28, northern) PMID:7544347; 4 more
- Lef1: (TS23, RNA in situ) PMID:21267068; (TS22, RNA in situ) PMID:14681479; 3 more
- Lemd2: (TS17, knock-in reporter) PMID:25790465
- Leng8: (TS24, RNA in situ) PMID:15226823
- Lep: (TS28, RT-PCR)
- Lepr: (TS28, northern) PMID:8616721; (TS20, RNA in situ) PMID:10711499; 1 more
- Letm1: (TS21, RNA in situ) PMID:10486213
- Lgals3: (TS22, RNA in situ) PMID:17203242; (TS22, RNA in situ) PMID:7655085; 5 more
- Lgals3bp: (TS28, RT-PCR)
- Lgals4: (TS28, RT-PCR) PMID:16786157; (TS28, RNA in situ) PMID:16786157
- Lgals6: (TS28, RT-PCR) PMID:16786157
- Lgals9: (TS28, RT-PCR) PMID:9038233; (TS28, northern) PMID:9153289; 7 more
- Lgr4 (leucine-rich repeat-containing G protein-coupled receptor 4): (TS22, RT-PCR) PMID:29769720; (TS28, northern) PMID:11401528
- Lhfpl2: (TS28, RT-PCR) PMID:26964900
- Lhfpl6: (TS28, RT-PCR) PMID:26964900
- Lhx2: (TS19, RNA in situ) PMID:9697309; (TS17, RNA in situ) PMID:15261829; 8 more
- Lhx4: (TS22, RNA in situ) PMID:14681479
- Lhx9: (TS17, immunohistochemistry) PMID:18577233; (TS22, RNA in situ) PMID:14681479; 2 more
- Lias: (TS22, RNA in situ) PMID:14681479
- Lif (leukemia inhibitory factor): (TS21, RT-PCR) PMID:8138038; (TS22, RNase protection) PMID:7689430; 8 more
- Lifr (LIF receptor alpha): (TS24, northern) PMID:8621407; (TS26, northern) PMID:8621407; 8 more
- Lig1: (TS22, RNA in situ) PMID:14681479
- Lig3: (TS28, RT-PCR) PMID:12383505
- Lig4: (TS23, western) PMID:24886500; (TS19, western) PMID:24886500
- Lima1: (TS28, western) PMID:11179679; (TS28, knock-in reporter) PMID:24194600; 1 more
- Limk1: (TS28, RT-PCR)
- Limk2: (TS28, western) PMID:16399995; (TS28, immunohistochemistry) PMID:16399995
- Lims1: (TS28, northern) PMID:12651156; (TS20, RNA in situ) PMID:12651156; 3 more
- Lims2: (TS28, northern) PMID:12651156
- Lin28a: (TS27, western) PMID:25117712; (TS24, western) PMID:25117712; 2 more
- Lin28b: (TS24, western) PMID:25117712; (TS27, immunohistochemistry) PMID:25117712; 7 more
- Lingo1: (TS17, RNA in situ) PMID:18848646
- Lipa: (TS28, RNA in situ) PMID:8725147; (TS28, immunohistochemistry) PMID:8725147; 3 more
- Lipc: (TS28, RT-PCR) PMID:31202927; (TS28, northern) PMID:10744773
- Lipg: (TS28, northern) PMID:10318835; (TS28, RNA in situ) PMID:10318835; 1 more
- Litaf: (TS28, RT-PCR) PMID:15025820; (TS24, RNA in situ) PMID:15226823; 1 more
- Llgl1: (TS28, northern) PMID:8103190
- Llgl2: (TS28, knock-in reporter) PMID:24194600
- Lmbr1: (TS28, northern) PMID:10945466; (TS28, RT-PCR)
- Lmbr1l: (TS28, RT-PCR); (TS28, knock-in reporter)
- Lmbrd1: (TS27, RT-PCR) PMID:34702858; (TS23, RT-PCR) PMID:34702858; 5 more
- Lmf1: (TS27, RT-PCR) PMID:25302068; (TS28, RT-PCR) PMID:25302068
- Lmna: (TS18, knock-in reporter) PMID:21818413; (TS28, immunohistochemistry) PMID:2680424
- Lmnb1: (TS28, RT-PCR)
- Lmo2 (LIM domain only 2): (TS26, RNA in situ) PMID:1507224; (TS20, knock-in reporter) PMID:23708655; 7 more
- Lmo4: (TS28, northern) PMID:9736723; (TS28, northern) PMID:9840944; 1 more
- Lmo7: (TS28, northern) PMID:11829485; (TS19, RNA in situ) PMID:19035355
- Lmod1: (TS28, RT-PCR) PMID:22157009
- Lmod3: (TS28, RT-PCR) PMID:22157009
- Lnx1: (TS28, northern) PMID:9535908
- Lnx2: (TS28, northern) PMID:11922143; (TS28, RT-PCR) PMID:36674899
- Lonp1: (TS23, RNA in situ) PMID:21267068; (TS28, northern) PMID:12657466
- Loricrin: (TS21, RNA in situ) PMID:41155247
- Loxl1: (TS28, northern) PMID:10022501
- Lpar1: (TS28, northern) PMID:11313151; (TS28, RT-PCR) PMID:30622227
- Lpar2: (TS19, RNA in situ) PMID:18924241
- Lpar3: (TS28, RT-PCR) PMID:11313151
- Lpar4: (TS17, RNA in situ) PMID:18924241
- Lpar5: (TS23, RT-PCR) PMID:16774927; (TS28, northern) PMID:16774927; 1 more
- Lpar6: (TS28, knock-in reporter) PMID:24194600
- Lpcat3: (TS26, RT-PCR) PMID:25898003; (TS22, RNA in situ) PMID:14681479; 5 more
- Lpin1: (TS28, RT-PCR) PMID:29536159; (TS23, RNA in situ) PMID:21267068
- Lpin2: (TS24, RNA in situ) PMID:15226823
- Lpl: (TS22, RNA in situ) PMID:14681479; (TS23, RNA in situ) PMID:21267068; 2 more
- Lpp: (TS28, knock-in reporter) PMID:24194600; (TS28, western) PMID:19111675; 1 more
- Lrat: (TS22, RT-PCR) PMID:25602705; (TS28, RT-PCR) PMID:18093970; 1 more
- Lrfn3: (TS17, RNA in situ) PMID:18848646
- Lrfn4: (TS17, RNA in situ) PMID:18848646
- Lrig2: (TS25, RT-PCR) PMID:25145936
- Lrp1: (TS23, RNA in situ) PMID:7514554; (TS28, RT-PCR) PMID:15963947; 7 more
- Lrp10: (TS28, northern) PMID:11123907
- Lrp2: (TS28, RT-PCR) PMID:23430977
- Lrp4: (TS26, RT-PCR) PMID:30352686; (TS28, RT-PCR) PMID:16434236
- Lrp5: (TS28, northern) PMID:10049586; (TS22, RT-PCR) PMID:19562671; 10 more
- Lrp6: (TS26, RT-PCR) PMID:19562671; (TS28, RT-PCR) PMID:18800919; 9 more
- Lrpap1: (TS28, northern) PMID:7595098; (TS28, northern) PMID:7514554; 2 more
- Lrpprc: (TS28, northern) PMID:12071956
- Lrrc10b: (TS28, RT-PCR) PMID:15830381
- Lrrc14: (TS28, northern) PMID:19720120
- Lrrc24: (TS17, RNA in situ) PMID:18848646
- Lrrc3 (leucine rich repeat containing 3): (TS28, RT-PCR) PMID:12466854; (TS22, RNA in situ) PMID:14681479
- Lrrc32: (TS22, RNA in situ) PMID:8840187; (TS23, northern) PMID:8840187
- Lrrc49: (TS24, RNA in situ) PMID:15226823
- Lrrc58: (TS26, RT-PCR) PMID:41213800
- Lrrc8a: (TS28, knock-in reporter) PMID:24194600
- Lrrfip1: (TS28, RT-PCR) PMID:26586428
- Lrrk1 (leucine-rich repeat kinase 1): (TS19, RT-PCR) PMID:18045479; (TS23, RNA in situ) PMID:23675505; 5 more
- Lrrk2: (TS21, RT-PCR) PMID:18045479; (TS19, RT-PCR) PMID:18045479; 8 more
- Lrrn3: (TS17, RNA in situ) PMID:18848646
- Lsamp: (TS22, RNA in situ) PMID:14681479
- Lsm14b: (TS28, RT-PCR) PMID:37889087
- Lsr: (TS23, immunohistochemistry) PMID:15265030; (TS28, RT-PCR) PMID:25753034; 4 more
- Lss: (TS22, RNA in situ) PMID:12466854; (TS22, RNA in situ) PMID:14681479; 1 more
- Lta: (TS25, RT-PCR) PMID:8138038; (TS27, RT-PCR) PMID:8138038; 4 more
- Lta4h: (TS23, RNA in situ) PMID:21267068; (TS22, RNA in situ) PMID:14681479
- Ltb: (TS28, northern) PMID:7846035
- Ltbp1: (TS23, RNA in situ) PMID:21267068; (TS28, northern) PMID:12711389
- Ltbp3: (TS24, RNA in situ) PMID:7730318; (TS21, RNA in situ) PMID:7730318
- Ltbr (lymphotoxin B receptor): (TS28, northern) PMID:8586432; (TS28, RT-PCR)
- Ltf: (TS19, RNA in situ) PMID:10098524; (TS28, RT-PCR) PMID:15222482; 5 more
- Ltn1: (TS28, RT-PCR) PMID:12466854
- Luc7l: (TS28, northern) PMID:15474286; (TS28, RT-PCR) PMID:15474286
- Lum: (TS28, knock-in reporter) PMID:24194600
- Lvrn (laeverin): (TS28, RT-PCR) PMID:30745494
- Ly6a: (TS23, RNA in situ) PMID:21267068
- Ly6c1: (TS23, RNA in situ) PMID:21267068
- Ly6e: (TS28, RT-PCR) PMID:28679758; (TS23, RNA in situ) PMID:21267068
- Ly6g5b: (TS28, RT-PCR) PMID:12079290
- Ly6g6c: (TS28, RT-PCR) PMID:12079290
- Ly6g6e: (TS28, RT-PCR) PMID:12079290
- Ly75: (TS24, RT-PCR) PMID:25783055
- Ly76: (TS24, immunohistochemistry) PMID:35904492; (TS22, immunohistochemistry) PMID:15533817; 8 more
